# deSUMOylase activity

Organism: Canis lupus familiaris
Source: Gene Ontology annotations
Aspect: molecular function
Evidence codes: IBA biological aspect of ancestor; IEA electronic annotation

An thiol-dependent isopeptidase activity that cleaves SUMO from a target protein to which it is conjugated.

Genes annotated directly (5):
- SENP3 (SUMO specific peptidase 3): enables, IBA; IEA
- SENP1 (SUMO specific peptidase 1): enables, IEA
- SENP5 (SUMO specific peptidase 5): enables, IEA
- SENP2 (SUMO specific peptidase 2): enables, IBA; IEA
- USPL1 (ubiquitin specific peptidase like 1): enables, IEA

Identifier: GO:0016929
Synonyms: SUMO-specific isopeptidase activity; SUMO-specific protease activity
Parent terms: is a cysteine-type peptidase activity; is a ubiquitin-like protein peptidase activity
